Set: TG(18:2(9Z,12Z)/18:1(11Z)/20:3n6)
Species: Homo sapiens
Database: Harmonizome dataset HMDB Metabolites of Enzymes
Link: http://www.hmdb.ca/metabolites/HMDB52534
Set type: metabolite
Association: protein-metabolite associations by manual literature curation
Measurement: association by literature curation

Genes (34):
LPL CEL CPT2 PNPLA3 DGAT1 APOB LIPA DGAT2 MOGAT3 PNLIP LIPF APOE APOA5 SLC27A1 P4HB MGLL PLB1 LIPG APOC3 CPT1A CES1 CD36 LIPE APOA1 PNLIPRP2
CPT1B PNPLA4 CETP MTTP APOA4 LIPC MOGAT2 MOGAT1 PNLIPRP1
